Kinase: PAK1 (p21 (RAC1) activated kinase 1)
Species: Homo sapiens
Database: KEA3, STRING library
Content: functional partners from STRING

Associated proteins (1207):
A1BG-AS1 ABI1 ABI3 ABL1 ABL2 ABR ACAP1 ACTA1 ACTA2 ACTB ACTBL2 ACTC1 ACTG1 ACTG2 ACTR2 ACTR3 ACTR3B ACTR3C ACVR1 ACVR1B ACVR1C ACVR2A ACVR2B ACVRL1 AFAP1
AFDN AGRN AGT AGTR1 AIF1 AIF1L AJUBA AKT1 AKT2 AKT3 ALAS1 ALAS2 ALB ALG2 ALK ALPK1 ALS2 AMHR2 ANKK1 AP2A1 APOBEC3C AQP11 AR ARAF ARF1
ARF3 ARF4 ARF5 ARF6 ARFIP2 ARHGAP1 ARHGAP12 ARHGAP15 ARHGAP19 ARHGAP27 ARHGAP29 ARHGAP32 ARHGAP35 ARHGAP45 ARHGAP9 ARHGDIA ARHGDIB ARHGDIG ARHGEF1 ARHGEF11 ARHGEF2 ARHGEF25 ARHGEF28 ARHGEF3 ARHGEF37
ARHGEF38 ARHGEF4 ARHGEF6 ARHGEF7 ARHGEF9 ARL1 ARL10 ARL11 ARL13B ARL14 ARL15 ARL16 ARL17A ARL17B ARL3 ARL4A ARL4C ARL4D ARL5A ARL5B ARL5C ARL6 ARL8A ARL8B ARL9
ARPC1A ARPC1B ARPC2 ARPC4 ARRB1 ASPM ATP6V0C ATP6V1B1 ATP6V1B2 ATP6V1H AURKA AURKB AURKC AXIN1 AXL BAD BAIAP2 BCAR1 BCKDK BCL2L11 BCR BLK BMPR1A BMPR1B BMPR2
BMX BOP1 BRAF BRSK1 BRSK2 BTK BUB1B-PAK6 CABP1 CABP2 CABP4 CABP5 CABP7 CALB1 CALB2 CALD1 CALM1 CALM2 CALM3 CALML3 CALML4 CALML5 CALML6 CALN1 CAMK1 CAMK1D
CAMK1G CAMK2A CAMK2D CAMK2G CAMK4 CAMKK1 CAMKK2 CAMTA1 CAMTA2 CASKIN2 CASP1 CASP3 CAV1 CCNA1 CCNA2 CCNB1 CCNB2 CCNB3 CCND1 CCNE1 CCNE2 CCNF CCNG1 CCNG2 CCNI
CCNI2 CCNJL CCNO CCNP CD28 CD3G CD44 CD47 CD80 CD86 CDC14A CDC14B CDC25A CDC25B CDC25C CDC34 CDC42 CDC42BPA CDC42BPB CDC42BPG CDC42EP1 CDH1 CDH17 CDH2 CDH5
CDK1 CDK10 CDK11A CDK11B CDK14 CDK15 CDK16 CDK17 CDK18 CDK19 CDK2 CDK3 CDK4 CDK5 CDK5R1 CDK6 CDKL1 CDKL2 CDKL4 CDKN1A CDKN1B CDKN2A CDKN3 CENPE CEP57L1
CETN1 CETN2 CETN3 CFL1 CFL2 CHEK2 CHL1 CHMP4A CHMP4B CHMP4C CHN1 CHN2 CHORDC1 CHP1 CHP2 CHRM1 CHRNA1 CHUK CIB1 CIB2 CIB3 CIB4 CIT CLIP4 CLTB
CLTC CLTCL1 CLXN COL1A1 CORO1A CPLANE2 CRB1 CRB2 CRK CRKL CSK CSNK2A1 CSNK2A2 CSNK2B CTBP1 CTBP2 CTDSP1 CTNNA1 CTNNB1 CTNND1 CTTN CYB5R1 CYB5R2 CYB5R3 CYB5R4
CYFIP1 DAAM1 DAAM2 DAG1 DAPK3 DBN1 DCC DCP2 DCTN2 DDX27 DECR1 DGKZ DIAPH1 DIRAS1 DIRAS2 DIRAS3 DLC1 DLG1 DLG2 DLG3 DLG4 DMC1 DMD DMPK DMRT1
DNAJC27 DNAJC6 DNM1 DNM2 DNMBP DOCK1 DOCK3 DOK2 DRC8 DSCAM DSCAML1 DST DSTN DSTYK DUSP1 DUSP10 DUSP12 DUSP13B DUSP14 DUSP15 DUSP16 DUSP18 DUSP19 DUSP2 DUSP21
DUSP22 DUSP23 DUSP26 DUSP28 DUSP29 DUSP3 DUSP4 DUSP5 DUSP6 DUSP7 DUSP8 DUSP9 DVL1 DVL2 DVL3 DYNLL1 DYNLL2 DYRK1B EEA1 EFCAB11 EFCAB13 EFCAB3 EFCAB6 EFCAB7 EFCAB9
EFNB1 EFNB2 EFNB3 EGF EGFLAM EGFR EIF3E EIF4E ELF3 ELMO1 ELMO2 EMSY ENPP2 ENTHD1 EPHA1 EPHA10 EPHA2 EPHA3 EPHA4 EPHA5 EPHA6 EPHA7 EPHA8 EPHB1 EPHB2
EPHB3 EPHB4 EPHB6 EPM2A EPN1 EPN2 EPN3 EPS15 EPS8 ERAS ERBB2 ERBIN ERN1 ERN2 ESR1 EYS EZR FBLIM1 FBXO24 FBXO28 FBXO42 FCGR1A FCGR2A FCGR3A FEM1A
FEM1C FER FES FGR FHDC1 FHL1 FHL2 FHL3 FHL5 FIGNL1 FLNA FLNB FLNC FMN1 FMN2 FMNL1 FMR1 FN1 FOLH1 FOS FOXL2 FOXO1 FOXO3 FRK FRS2
FXR1 FXR2 FYN GAK GAPDH GDI1 GEM GIT1 GIT2 GJA1 GJA3 GM2A GMIP GNA15 GNAI2 GNB1 GNB2 GNB3 GNB4 GNB5 GNG12 GPN2 GRAP2 GRB2 GRID2IP
GSK3A GSK3B GSTM1 GSTM2 GSTM3 GSTM4 GSTM5 GUCA1A GUCA1B GUCA1C H2AX H2BC21 H3-7 H3C1 H4C1 HAS1 HAS2 HAS3 HCK HCN1 HECA HGF HGS HINT1 HINT2
HNRNPAB HOMER3 HOXA5 HPCA HPCAL1 HPCAL4 HPGDS HPS1 HRAS HSP90AA1 HSP90AB1 HTT ICAM1 IGDCC3 IGF1R IGHV3-11 IGLL5 IKBKB IKBKE IL1B ILF3 ILK ILKAP INF2 INS
INSR INSRR IP6K1 IP6K2 IP6K3 IPMK IQCB1 IQGAP1 IQGAP2 IQGAP3 IQSEC3 IRAK1 IRAK2 IRAK3 IRAK4 IRS1 IRS2 ITGA1 ITGB1 ITGB3 ITK ITPKB ITPR1 ITSN2 JAG1
JAG2 JAK1 JAK2 JAK3 JUN JUP KALRN KCNIP1 KCNIP2 KCNIP3 KCNIP4 KIF11 KIF12 KIF13A KIF13B KIF14 KIF15 KIF16B KIF17 KIF18A KIF18B KIF19 KIF1A KIF1B KIF1C
KIF20A KIF20B KIF21A KIF21B KIF22 KIF23 KIF24 KIF25 KIF26A KIF26B KIF27 KIF2A KIF2B KIF2C KIF3A KIF3B KIF3C KIF4A KIF4B KIF5A KIF5B KIF5C KIF6 KIF7 KIF9
KIFC1 KIFC2 KIFC3 KLHDC1 KLHDC10 KLHDC2 KLHDC9 KLHL20 KRAS KREMEN1 KREMEN2 KSR1 KSR2 LAMA1 LAMA2 LAMA3 LAMA4 LAMA5 LAMB1 LAMB2 LAMB3 LAMC1 LAMC2 LAMC3 LAT
LCK LCP2 LIMCH1 LIMD1 LIMK1 LIMK2 LIMS1 LIMS2 LIMS3 LIMS4 LMCD1 LMO7 LPP LPXN LRRC1 LRRC7 LRRK1 LRRK2 LTK LURAP1 LYN MALRD1 MAMDC4 MAP2K1 MAP2K2
MAP2K3 MAP2K4 MAP2K5 MAP2K6 MAP2K7 MAP3K1 MAP3K10 MAP3K11 MAP3K12 MAP3K14 MAP3K19 MAP3K2 MAP3K20 MAP3K21 MAP3K3 MAP3K4 MAP3K7 MAP3K8 MAP3K9 MAP4K2 MAPK1 MAPK10 MAPK11 MAPK12 MAPK13
MAPK14 MAPK15 MAPK3 MAPK4 MAPK6 MAPK7 MAPK8 MAPK9 MAPKAPK2 MAPKAPK3 MARCKS MAST1 MATK MBP MCF2 MCM3 MCM5 MDC1 MDM2 MERTK MET MGAT5 MICALL2 MLKL MMP2
MMP9 MORC1 MORC2 MOS MRAS MSN MST1R MTARC1 MTOR MUC13 MUSK MYADML2 MYC MYH1 MYH10 MYH11 MYH13 MYH14 MYH15 MYH2 MYH3 MYH4 MYH6 MYH7 MYH7B
MYH8 MYH9 MYL1 MYL10 MYL11 MYL12A MYL12B MYL2 MYL3 MYL4 MYL5 MYL6 MYL6B MYL7 MYL9 MYLK MYLK2 MYLK3 MYLK4 MYO10 MYO15A MYO16 MYO18A MYO18B MYO19
MYO1A MYO1B MYO1C MYO1D MYO1E MYO1F MYO1G MYO1H MYO3A MYO3B MYO5A MYO5B MYO5C MYO6 MYO7A MYO7B MYO9A MYO9B NACA NAP1L1 NAP1L2 NAP1L3 NAP1L4 NAP1L5 NAP1L6P
NCALD NCF1 NCF2 NCF4 NCK1 NCK2 NCS1 NEK2 NEK3 NEK6 NEK7 NET1 NF1 NF2 NIM1K NISCH NOTCH1 NOTCH2 NOTCH2NLA NOTCH3 NPC2 NQO1 NRAS NRP1 NTN1
NTRK1 NTRK2 NTRK3 NUAK1 NUAK2 OCM OCM2 OR2K2 OXSR1 PAK1IP1 PAK2 PAK3 PAK4 PAK5 PARD6A PASK PAXIP1 PBK PCBP1 PCBP2 PCBP3 PCDH9 PDGFB PDGFRB PDK1
PDK2 PDK3 PDK4 PDPK1 PDXP PGM1 PHKG1 PHLPP1 PHLPP2 PI3 PIK3CB PIK3CD PIK3CG PIKFYVE PIM1 PIM2 PIM3 PKDCC PKLR PKMYT1 PKN1 PKN2 PKN3 PLCG1 PLCG2
PLD1 PLEK PLEKHG2 PLEKHG4B PLEKHG6 PLEKHH3 PLEKHO1 PLK1 PLK2 PLK3 PLK4 PLK5 PLXNA1 PLXNA2 PLXNA3 PLXNA4 PLXNB1 PLXNB3 PNCK POTEE POTEF POTEI POTEJ PPAN PPAT
PPM1A PPM1E PPM1F PPM1G PPP1CA PPP1CB PPP1R12A PPP1R12B PPP2CA PPP2R5A PPP2R5B PPP2R5C PPP2R5D PPP2R5E PPP3R1 PPP3R2 PREX1 PREX2 PRICKLE1 PRICKLE2 PRICKLE3 PRICKLE4 PRKAA1 PRKAA2 PRKACA
PRKACB PRKACG PRKCD PRKCE PRKCH PRKCI PRKCQ PRKCZ PRKX PRMT5 PSKH2 PTEN PTK2 PTK2B PTK6 PTK7 PTPA PTPDC1 PTPN11 PVALB PXN PYCARD RAB11A RAB11B RAB12
RAB14 RAB25 RAB2A RAB2B RAB39A RAB39B RAB42 RAB4A RAB4B RAB5A RABEPK RABL2A RABL2B RAC1 RAC2 RAC3 RACGAP1 RACK1 RAD51 RAD51B RAD51C RAD51D RAD54B RAD54L RADIL
RAF1 RALA RALB RALGDS RALGPS1 RALGPS2 RAP1A RAP1B RAP1GDS1 RAP2A RAP2B RAP2C RAPGEF1 RAPSN RASD1 RASD2 RASGEF1B RASGRF1 RASGRF2 RASGRP1 RASGRP2 RASGRP3 RASGRP4 RASIP1 RASL10A
RASL10B RASL11A RASL11B RASL12 RBM39 RCVRN RDX RELA RELL2 REM1 REM2 RERG RERGL RHBDL3 RHEB RHEBL1 RHO RHOA RHOB RHOBTB1 RHOBTB2 RHOBTB3 RHOC RHOD RHOF
RHOG RHOH RHOJ RHOQ RHOT1 RHOT2 RHOU RHOV RIPK1 RIPK2 RIPK3 RIPK4 RIT1 RIT2 RNASE9 RNASEL RND1 RND2 RND3 ROBO1 ROBO2 ROBO3 ROCK1 ROCK2 ROR1
ROR2 ROS1 RPL27A RPL7A RPS6KA3 RPS6KB1 RPS6KB2 RRAD RRAS RRAS2 RSF1 RTKN RUFY2 RUFY3 RWDD2A S100A4 SAMD4B SCARB2 SCEL SCGN SCRIB SEMA3A SEPTIN1 SEPTIN12 SEPTIN2
SEPTIN3 SEPTIN4 SEPTIN5 SEPTIN7 SEPTIN9 SETX SGK1 SGK2 SGK3 SH3KBP1 SH3PXD2A SHC1 SIN3A SLC25A16 SLC2A13 SLC2A4RG SLC5A11 SLIT1 SLIT2 SLIT3 SMAD1 SMAD2 SMAD4 SMARCE1 SMUG1
SNAI1 SNAI2 SORBS2 SORBS3 SOS1 SOS2 SOX2 SPAST SPATA13 SPATA21 SPOP SPOPL SPTBN1 SPTBN2 SPTBN5 SQLE SRC SRGAP2 SRMS SRSF2 SRSF5 SSH1 SSH2 SSH3 SST
STARD9 STAT3 STAT5A STAT5B STIM1 STK11 STK17A STK17B STK24 STK25 STK3 STK32A STK32B STK32C STK38 STK38L STK4 STMN1 STMN3 STMN4 STON2 STXBP4 STYX STYXL1 STYXL2
SYK SYN1 SYNGAP1 SYNJ1 SYT1 TAF5 TAS2R41 TBCB TBCE TBK1 TCF3 TEC TEN1-CDK3 TES TESC TESK1 TESK2 TGFB1I1 TGFBR1 TGFBR2 TGM2 THAP12 THRAP3 TIAM1 TIAM2
TMEM250 TMOD3 TNFRSF10B TNFSF10 TNNC1 TNNC2 TNNI3 TNNI3K TNS1 TNS2 TNS3 TNS4 TP53 TPTE TPTE2 TRAP1 TRIM23 TRIO TRIP10 TRIP6 TSC1 TSSK1B TSSK2 TSSK3 TSSK4
TSSK6 TTC17 TXK TYK2 TYMS TYRO3 UBE2A UBE2G1 UBE2R2 UBFD1 UBLCP1 UBR5 USH1C USP14 USP32 UTRN VAMP4 VASP VAV1 VAV2 VAV3 VCL VEGFA VSNL1 WAS
WASF1 WASF2 WASF3 WASHC2A WASHC2C WASL WDR31 WDR91 WDTC1 WEE1 WEE2 WIPF1 WNT1 WNT11 WSCD1 WSCD2 WTIP XIAP XRCC3 YES1 YIPF2 YWHAB YWHAE YWHAG YWHAH
YWHAQ YWHAZ ZAP70 ZDHHC13 ZDHHC17 ZNF185 ZYX
